BASP1 (Homo sapiens): relations recorded in MSigDB transcription factor motif sets

BASP1 has its expression controlled by HNF1A; LEF1; MEIS1; NRF1; SOX9; VSX1.